Organism: Homo sapiens
Source: GeneSigDB
Tissue: Viral
Study organism: Human
Platform: affy_U133A_2
Source paper: PMID 18049111, Table21

Genes (23):
CDH2, CXCL12, CXCL6, FGF2, FGF22, FGF4, FGF5, FGF9, HGF, ITGA2, ITGA9, ITGB6, MMP11, MMP16, MMP17, MMP19, MMP24, PDGFA, PDGFB, PDGFC, PDGFD, TIMP3, VEGFB

Signature: Viral_Mas07_26genes
TABLE 2. Differentially expressed angiogenic genes between HCV cirrhotic and HCV-HCC tissues
